Organism: Drosophila melanogaster
Source: Alliance of Genome Resources disease annotations
Evidence codes: IEA electronic annotation

Associated genes (1):
- E(z) (Enhancer of zeste): implicated via orthology, IEA based on EZH2 (Hsa), Ezh2 (Mmu)

Disease: Weaver syndrome
A syndrome that is characterized by prenatal and postnatal overgrowth, accelerated osseous maturation, characteristic craniofacial appearance, and developmental delay and has material basis in heterozygous mutation in the EZH2 gene on chromosome 7q36.
Identifier: DOID:14731
Synonyms: camptodactyly-overgrowth-unusual facies syndrome; EZH2-RELATED DISORDER; Weaver-like syndrome; Weaver-Smith syndrome; Weaver-Williams syndrome; WSS
Parent terms: is a congenital hypothyroidism; is a autosomal dominant disease; is a Congenital Hand Deformities; is a Multiple Abnormalities; is a Craniofacial Abnormalities
